# Breast_Troester06_62genes-down-up_DOX-MCF7

Organism: Homo sapiens
Source: GeneSigDB
Tissue: Breast
Study organism: Human
Platform: Agilent_Human1A
Source paper: PMID 17150101, TableS1i1

62 negative significant genes in DOX-treated MCF-7 cells removed AGI_HUM1_OLIGO from probe id column  splitted right column into Description and GeneBank/RefSeq Id

Genes (43):
- ABCA12 (ATP binding cassette subfamily A member 12)
- AGA (aspartylglucosaminidase)
- ANKRA2 (ankyrin repeat family A member 2)
- ANXA4 (annexin A4)
- APPL2 (adaptor protein, phosphotyrosine interacting with PH domain and leucine zipper 2)
- ARSL (arylsulfatase L)
- ASCC3 (activating signal cointegrator 1 complex subunit 3)
- ATOSA (atos homolog A)
- ATP2B1 (ATPase plasma membrane Ca2+ transporting 1)
- BTG2 (BTG anti-proliferation factor 2)
- CCNG1 (cyclin G1)
- CDKN1A (cyclin dependent kinase inhibitor 1A)
- DHRS2 (dehydrogenase/reductase 2)
- ELF1 (E74 like ETS transcription factor 1)
- EPHA4 (EPH receptor A4)
- FAS (Fas cell surface death receptor)
- GADD45A (growth arrest and DNA damage inducible alpha)
- GALNT11 (polypeptide N-acetylgalactosaminyltransferase 11)
- GDF15 (growth differentiation factor 15)
- GNAQ (G protein subunit alpha q)
- H2AC17 (H2A clustered histone 17)
- H2BC21 (H2B clustered histone 21)
- KIDINS220 (kinase D interacting substrate 220)
- MDM2 (MDM2 proto-oncogene)
- MIR22HG (MIR22 host gene)
- MOG (myelin oligodendrocyte glycoprotein)
- PIK3R3 (phosphoinositide-3-kinase regulatory subunit 3)
- PKLR (pyruvate kinase L/R)
- PKN2 (protein kinase N2)
- SESN1 (sestrin 1)
- SMAD1 (SMAD family member 1)
- SMAD5 (SMAD family member 5)
- SPAG1 (sperm associated antigen 1)
- SYTL2 (synaptotagmin like 2)
- TAF7L (TATA-box binding protein associated factor 7 like)
- TAP1 (transporter 1, ATP binding cassette subfamily B member)
- TIGAR (TP53 induced glycolysis regulatory phosphatase)
- TNFRSF10A (TNF receptor superfamily member 10a)
- TP53I3 (tumor protein p53 inducible protein 3)
- TP53INP1 (tumor protein p53 inducible nuclear protein 1)
- TSPAN6 (tetraspanin 6)
- ZNF546 (zinc finger protein 546)
- ZNF654 (zinc finger protein 654)
